# GCCUGUC

Organism: Gallus gallus
Source: miEAA, miRBase Seed family mature

microRNAs (1):
- gga-miR-214b-5p
